Organism: Rattus norvegicus
Source: Gene Ontology annotations
Aspect: molecular function
Evidence codes: IBA biological aspect of ancestor; IDA direct assay; IEA electronic annotation; ISO sequence orthology

Genes annotated directly (1):
- Qtgal: enables, IDA PMID:37992713; IBA; IEA; ISO

GO term: tRNA-queuosine(34) galactosyltransferase activity
Catalysis of the reaction: queuosine34 in tRNA + UDP-alpha-D-galactose = H+ + O-5''-beta-D-galactosylqueuosine34 in tRNATyr + UDP. Substrates include tRNA(Tyr) and tRNA(Asp).
Identifier: GO:0141125
Synonyms: tRNA queuosine(34) galactosyltransferase activity
Parent terms: is a UDP-galactosyltransferase activity; is a catalytic activity, acting on a tRNA
